Organism: Mus musculus
Source: MSigDB 2026.2.Mm, BioCarta pathways

Members (10):
- C2 (complement C2)
- C3 (complement component 3)
- C4b (complement C4B)
- C6 (complement component 6)
- C7 (complement component 7)
- C9 (complement component 9)
- Hc (hemolytic complement)
- Masp1 (MBL associated serine protease 1)
- Masp2 (MBL associated serine protease 2)
- Mbl1 (mannose-binding lectin (protein A) 1)

Gene list: BIOCARTA_LECTIN_PATHWAY
Lectin Induced Complement Pathway. The complement cascade of proteolytic factors involved in cellular lysis can be initiated by several different factors, including antibody-dependent and antibody-independent recognition of infectious organisms. In the lectin-induced complement cascade, carbohydrates on the surface of microbial cells activate the complement cascade by binding to mannan-binding lectin (also called the mannan-binding protein, Mbl/Mbp). Mbp is an acute phase serum protein whose expression is induced by microbial infection. The binding of Mbl to microbial ligands activates the Mbl associated serine proteases Masp1 and Masp2, triggering the cleavage of C2 and C4 to create C4bC2a, a C3 convertase that cleaves large numbers of C3. Masp1 and Masp2 are similar to the C1 protease in the classical complement pathway. Once formed the C3 convertase cleaves and activates the remaining complement factors leading ultimately to formation of a pore in the bacterial membrane by the membrane attack complex (MAC) that lyses the bacterial cell. The lectin-induced pathway also appears to play an important role of the activation of phagocytotic cells by infection. Although the initiating event activating the complement cascade is distinct in the lectin-induced pathway, from the C3 convertase onward the lectin induced complement pathway is the same as the classical complement pathway. Since antibodies are not required in the lectin-induced pathway, this aspect of the immune response is part of the innate immune response. The importance of this pathway to the immune response has been demonstrated by the identification of children and adults with little or no Mbl who lacked normal phagocytotic responses and are highly susceptible to infection.
